Organism: Mus musculus
Source: Enrichr library MGI Mammalian Phenotype Level 4 2024
Set type: genes associated with a phenotype
Resource: http://www.informatics.jax.org/

Genes (14):
- Rnf186 (ring finger protein 186)
- Nrip1 (nuclear receptor interacting protein 1)
- Muc2 (mucin 2)
- Prap1 (proline-rich acidic protein 1)
- Tnfaip8 (tumor necrosis factor, alpha-induced protein 8)
- Tmem258 (transmembrane protein 258)
- Rasa1 (RAS p21 protein activator 1)
- Mad2l2 (MAD2 mitotic arrest deficient-like 2)
- Trp53 (transformation related protein 53)
- Pls1 (plastin 1 (I-isoform))
- Muc13 (mucin 13, epithelial transmembrane)
- Gatm (glycine amidinotransferase (L-arginine:glycine amidinotransferase))
- Ndst4 (N-deacetylase/N-sulfotransferase (heparin glucosaminyl) 4)
- Lepr (leptin receptor)

Set: Increased Enterocyte Apoptosis MP:0008885
